Disease: neuronopathy, distal hereditary motor, type 2A
Species: Homo sapiens
Database: GenCC gene-disease validity submissions
Identifier: MONDO:0008025

Genes (1):
- HSPB8 (heat shock protein family B (small) member 8): strong (autosomal dominant, Labcorp Genetics (formerly Invitae)) PMID:15122253 PMID:20157854; strong (autosomal dominant, PanelApp Australia) PMID:15122253 PMID:26718575
